Set: Microcephalic osteodysplastic primordial dwarfism type 3
Species: Homo sapiens
Database: Enrichr library Rare Diseases AutoRIF ARCHS4 Predictions
Set type: genes associated with a disease
Resource: https://amp.pharm.mssm.edu/geneshot/

Genes (200):
ACRBP, AHCTF1, AKAP4, ALMS1, ANO2, ARHGAP11A, ARHGAP11B, ARHGAP21, ARHGAP35, ATAD2, ATAD5, ATM, ATP9B, BAZ1A, BAZ1B, BDP1, BIRC6, BLOC1S6, BLTP1, BPIFA3, BRCA1, BRCA2, C21orf140, C3orf22, CABS1,
CALR3, CCDC14, CDC27, CDK5RAP2, CENPE, CENPF, CEP152, CEP192, CEP295, CEP350, CHD1, CHD4, CHD7, CHML, CIP2A, CIT, CKAP2, CKAP2L, CKAP5, CLASP1, CPLANE1, CRISP2, CTA-246H3.8, CTC-441N14.4, DDX17,
DEPDC1, DRICH1, ECT2, EFCAB13, EIF4G3, ERBIN, FAM241A, FANCI, FSCB, FUBP1, G2E3, GAS2L3, GIGYF2, GOLGA6B, GOLGA6D, GTF2IP12, GTSF1L, HECTD4, HERC1, HJURP, HMGB4, HNRNPU, HP1BP3, HSFY1P1, HUWE1,
ICE1, INTU, KAT6A, KIAA1328, KIF11, KIF14, KIF15, KIF20B, KIF23, KIF24, KIF2C, KIF4A, KMT2A, KMT2C, KNTC1, KTN1, LRBA, LRRC37A3, LRRC37A4P, LRRC37A6P, LRTM3, MACF1, MDN1, MED13, MFAP3L,
MGA, MIB1, MIPOL1, MKI67, MMS22L, MPHOSPH9, MTRNR2L11, MYCBP2, NCAPG, NEIL3, NF1, NIPBL, NKTR, NR2C2, NSD2, NSD3, NUCKS1, NUF2, NUFIP2, NUP155, NUP98, NUSAP1, ODF2, OPA1, PANK3,
PBK, PCM1, POGZ, POLA1, POLE, PRC1, PRKDC, QSER1, RAD21, RAD21L1, RANBP2, RGS22, RIF1, RNF169, RP11-1023L17.2, RP11-124L9.2, RP11-24M17.5, RP11-266L9.3, RP11-384K6.6, RP11-526D8.7, RP11-98J23.1, RPAP2, SETD2, SFPQ, SGO2,
SMAD4, SMC1A, SMC2, SMC3, SMC4, SMG1, SOFU1, SPATA31A1, SPATA31A5, SPATA31C1, SPATA31D5P, SPEN, SPPL2C, STARD9, STIL, STRN, SYNE2, TAOK1, TASOR2, TBC1D3B, TBC1D3F, TCP11, TICRR, TMCO2, TMPO,
TOP2A, TPD52L3, TPR, TPX2, TRIM42, TRIP12, TTF2, TTK, U51561.1, UBE2U, UBN2, UBR4, USP24, USP25, USP34, VPS13A, VPS13D, VWA8, WDFY3, WNK1, XPO1, XRCC2, YLPM1, ZC3H11A, ZNF367
